Gene set: actinic keratosis
Species: Homo sapiens
Database: Harmonizome dataset DISEASES Text-mining Gene-Disease Association Evidence Scores
Set type: disease
Association: gene-disease associations from automated text-mining of biomedical literature
Measurement: association by text-mining

Genes (128):
TP53, TLR7, LGTN, COX7C, CALML3, CRLF3, PCNA, MLANA, MED10, CNN2, PTGS2, TRIM16, CDKN2A, CRIP1, COX5B, S100A7, RPL15, SMNDC1, KRT10, KRT1, HOXC4, KIN, S100A2, TNC, RNASE7,
MKI67, CIRBP, MIR31, ST3GAL1, GHR, S100A6, CDH1, TRIM27, KRT20, CST6, CLEC2A, PLAAT4, LUM, ALOX15B, LTBP1, FOXO4, CDH13, TRPV3, IVL, LGALS7B, CD207, KPNA2, AADACL3, KRT14, CELSR3,
S100A9, IRF9, TRPV2, AKAP12, CD1B, CD200R1, ODC1, COX4I1, DSG2, KRT5, CYP26A1, ST6GAL1, MTOR, MAGEA4, KLK10, CCL27, TYR, MITF, CASP8, EZR, BIRC5, BAK1, DCD, KRT15, RBMS1,
CDKN1A, DKC1, EIF4EBP1, CASP10, EBAG9, EGFR, EZH2, PTGER4, KRT18, CST4, ALAS1, FOS, SETD2, BCL2, OCA2, FLG, COL17A1, MMP3, TRPA1, SSTR1, OR10R2, CD200, RHOB, CD44, KLK7,
SETD1A, MMP14, TLR8, H2AX, DAP, KRT19, TNFSF10, MCM2, LMNB1, AKT1, TCHH, MMP13, CXCR3, TRPV4, HRAS, LORICRIN, MMP2, SMAD4, MIR223, BAX, KCNMA1, CSF3R, NDRG1, SMAD2, PEBP1,
CD74, CD34, ABCC4
